Disease: Cutaneous syndactyly
Species: Homo sapiens
Database: DisGeNET, all sources
UMLS: C1861921
Class: Finding

Score 0.3 or more (1):
SMO

Score 0.1 to 0.3 (16):
CACNA1C, CDH11, MEIS2, TWIST1, RBM10, TMEM94, GRIP1, NIPBL, ANKRD11, MAP3K20, TBC1D24, BLTP1, CKAP2L, FREM2, MIR17HG, BHLHA9
